Relations of Homo sapiens OR2T29 in curated interaction databases, through Pathway Commons

OR2T29 interacts with PSMD14 (BioGRID) [PMID 30745168].